negative regulation of actin filament polymerization
Mus musculus, Gene Ontology annotations

Any process that stops, prevents, or reduces the frequency, rate or extent of actin polymerization.

Identifier: GO:0030837
Synonyms: down regulation of actin filament polymerization; down-regulation of actin filament polymerization; downregulation of actin filament polymerization; negative regulation of actin polymerization
Parent terms: is a regulation of actin filament polymerization; is a negative regulation of protein polymerization; is a negative regulation of cytoskeleton organization; is a negative regulation of supramolecular fiber organization
Regulates: negatively regulates actin filament polymerization
Child terms with annotated genes: actin filament capping (29)
Aspect: biological process
Evidence codes: IBA biological aspect of ancestor; IDA direct assay; IEA electronic annotation; IGI genetic interaction; IMP mutant phenotype; ISO sequence orthology; ISS sequence or structural similarity

Genes annotated directly (20):
- Mkks (McKusick-Kaufman syndrome): acts upstream of or within, IMP PMID:23716571
- Kank2 (KN motif and ankyrin repeat domains 2): involved in, IEA
- Add1 (adducin 1): involved in, ISO
- Hip1r (huntingtin interacting protein 1 related): involved in, IDA PMID:17318189; IEA; ISO
- Tmsb15b2 (thymosin beta 15b2): acts upstream of or within, IDA PMID:19233202
- Capn1 (calpain 1): involved in, ISO
- Fhod3 (formin homology 2 domain containing 3): acts upstream of or within, IDA PMID:19706596
- Twf1 (twinfilin actin binding protein 1): involved in, IDA PMID:12807912; IEA
- Tmsb4x (thymosin, beta 4, X chromosome): involved in, IEA; ISO
- Bbs4 (Bardet-Biedl syndrome 4): acts upstream of or within, IMP (occurs in kidney medulla cell) PMID:23716571
- Kank1 (KN motif and ankyrin repeat domains 1): acts upstream of or within, ISO PMID:17996375 | involved in, IEA; IBA; ISO
- Pfn2 (profilin 2): acts upstream of or within, IDA PMID:18001770
- Slit2 (slit guidance ligand 2): involved in, IEA; ISO
- Twf2 (twinfilin actin binding protein 2): involved in, IDA PMID:12807912; IEA
- Tlr2 (toll-like receptor 2): involved in, IGI with ComplexPortal:CPX-1134 (part of cellular response to amyloid-beta; occurs in macrophage; causally upstream of phagocytosis) PMID:22198949
- Pecam1 (platelet/endothelial cell adhesion molecule 1): involved in, ISO
- Arfgef1 (ARF guanine nucleotide exchange factor 1): involved in, ISS; IEA; ISO
- Prkcd (protein kinase C, delta): involved in, IMP PMID:16940418
- Myadm (myeloid-associated differentiation marker): involved in, IEA; ISO
- Cyrib (CYFIP related Rac1 interactor B): involved in, ISS; IEA; ISO

Genes annotated directly: involved in, IEA; IBA (5):
Kank4 Ssh2 Ssh3 Kank3 Ssh1

Further genes annotated to more specific terms (26):
Evl, Flii, Avil, Tmod3, Capza3, Capg, Lmod2, Lmod3, Gsn, Capza1b, Vill, Rdx, Vil1, Add2, Scin, Svil, Add3, Eps8, Tpm1, Capzb, Tmod2, Tmod4, Tmod1, Capza2, Lmod1,
Capza1
